heart contraction
Homo sapiens, miEAA, miRPathDB GO Biological process mature

microRNAs (7):
hsa-miR-1-3p, hsa-miR-196b-5p, hsa-miR-206, hsa-miR-3606-3p, hsa-miR-513a-3p, hsa-miR-513c-3p, hsa-miR-6825-3p
